Disease: mitochondrial complex IV deficiency nuclear type 3
Species: Danio rerio
Database: Alliance of Genome Resources disease annotations
Description: A COX deficiency, benign infantile mitochondrial myopathy that has material basis in homozygous or compound heterozygous mutation in the COX10 gene on chromosome 17p12.
Identifier: DOID:0070492
Synonyms: MC4DN3
Parent terms: is a autosomal recessive disease; is a COX deficiency, benign infantile mitochondrial myopathy
Evidence codes: IEA electronic annotation

Associated genes (1):
- cox10 (cytochrome c oxidase assembly factor heme A:farnesyltransferase COX10): implicated via orthology, IEA based on COX10 (Hsa)
